Organism: Saccharomyces cerevisiae S288C
Source: Saccharomyces Genome Database phenotype annotations

Genes whose perturbation gives this phenotype (3):
- MRE11 (MRX complex nuclease subunit): null, classical genetics, increased apoptosis in the taxol treated null mutant based on elevated nuclear fragmentation and inc PMID:34156070
- SUB1 (chromatin-binding transcription coactivator SUB1): null, classical genetics, increased apoptosis in the taxol treated null mutant based on elevated nuclear fragmentation and inc PMID:34156070
- SGS1 (ATP-dependent DNA helicase SGS1): null, classical genetics, increased apoptosis in the taxol treated null mutant based on elevated nuclear fragmentation and inc PMID:34156070

Phenotype: apoptosis: increased (paclitaxel)
Parent terms: is a apoptosis: increased
